Phenotype: abnormal sperm nucleus morphology
Species: Mus musculus
Database: Mouse Genome Informatics, Mammalian Phenotype annotations of single-gene genotypes
Description: any structural anomaly of the sperm head nucleus, including an abnormal nuclear shape or defects in the compaction of nuclear chromatin
Identifier: MP:0009232
Parent terms: is a abnormal cell nucleus morphology; is a abnormal sperm head morphology

Genes whose perturbation gives this phenotype (62):
- Ccdc87 (coiled-coil domain containing 87): Ccdc87<tm1(KOMP)Vlcg>/Ccdc87<tm1(KOMP)Vlcg> PMID:29733332
- Lztfl1 (leucine zipper transcription factor-like 1): Lztfl1<tm1e(KOMP)Wtsi>/Lztfl1<tm1e(KOMP)Wtsi> PMID:34023333
- Styxl1 (serine/threonine/tyrosine interacting-like 1): Styxl1<em1Xjg>/Styxl1<em1Xjg> PMID:38168070; Styxl1<em2Xjg>/Styxl1<em2Xjg> PMID:38168070
- Spem2 (SPEM family member 2): Spem2<em1Smoc>/Spem2<em1Smoc> PMID:38421455
- Cetn1 (centrin 1): Cetn1<tm1.1Wbae>/Cetn1<tm1.1Wbae> PMID:23641067
- Hipk4 (homeodomain interacting protein kinase 4): Hipk4<tm1b(KOMP)Mbp>/Hipk4<tm1b(KOMP)Mbp> PMID:32163033
- Ccdc136 (coiled-coil domain containing 136): Ccdc136<em1Smoc>/Ccdc136<em1Smoc> PMID:27076447
- Iqcg (IQ motif containing G): Iqcg<tm1a(EUCOMM)Wtsi>/Iqcg<tm1a(EUCOMM)Wtsi> PMID:24849454
- Spmap2 (sperm microtubule associated protein 2): Spmap2<Tg(PDE5A)1Ynk>/Spmap2<Tg(PDE5A)1Ynk> PMID:10747865
- Pfn4 (profilin family, member 4): Pfn4<em1Hsc>/Pfn4<em1Hsc> PMID:35950913; Pfn4<em2Hsc>/Pfn4<em2Hsc> PMID:35950913
- Pick1 (protein interacting with C kinase 1): Pick1<tm1Rlh>/Pick1<tm1Rlh> PMID:19258705
- Bmi1 (Bmi1 proto-oncogene, polycomb ring finger): Bmi1<tm1Brn>/Bmi1<tm1Brn> PMID:29559852
- Tent5c (terminal nucleotidyltransferase 5C): Tent5c<em1Hncs>/Tent5c<em1Hncs> PMID:31087039
- Vps13b (vacuolar protein sorting 13B): Vps13b<tm1.2Ics>/Vps13b<tm1.2Ics> PMID:31218450
- repro2: repro2/repro2 PMID:16920728
- Golga2 (golgin A2): Golga2<tm1.2Baos>/Golga2<tm1.2Baos> PMID:28055014
- Cdc14a (CDC14 cell division cycle 14A): Cdc14a<em1Jgao>/Cdc14a<em1Jgao> PMID:32679235
- Spag17 (sperm associated antigen 17): Spag17<tm1b(KOMP)Wtsi>/Spag17<tm1b(KOMP)Wtsi> PMID:29690537
- Fhl5 (four and a half LIM domains 5): Fhl5<tm1Saco>/Fhl5<tm1Saco> PMID:15247423
- Kmt2e (lysine (K)-specific methyltransferase 2E): Kmt2e<tm1Apa>/Kmt2e<tm1Apa> PMID:22069496
- repro3: repro3/repro3 PMID:16920728
- Csnk2a2 (casein kinase 2, alpha prime polypeptide): Csnk2a2<tm1Dcs>/Csnk2a2<tm1Dcs> PMID:10471512
- Aurkc (aurora kinase C): Aurkc<tm1Lex>/Aurkc<tm1Lex> PMID:17192404
- Pdcl2 (phosducin-like 2): Pdcl2<em1Ncvc>/Pdcl2<em1Ncvc> PMID:36278277
- Tnp2 (transition protein 2): Tnp2<tm1Mzh>/Tnp2<tm1Mzh> PMID:11585907
- Fbxo24 (F-box protein 24): Fbxo24<em1Syu>/Fbxo24<em1Syu> PMID:38470475
- Slc9a8 (solute carrier family 9 (sodium/hydrogen exchanger), member 8): Slc9a8<tm1d(KOMP)Wtsi>/Slc9a8<tm1d(KOMP)Wtsi> PMID:28476888
- Tnp1 (transition protein 1): Tnp1<tm1Mlm>/Tnp1<tm1Mlm> PMID:10781074
- Ccdc42 (coiled-coil domain containing 42): Ccdc42<tm1(KOMP)Vlcg>/Ccdc42<tm1(KOMP)Vlcg> PMID:26945718
- Henmt1 (HEN1 methyltransferase homolog 1 (Arabidopsis)): Henmt1<pin>/Henmt1<pin> PMID:26496356
- Ccdc38 (coiled-coil domain containing 38): Ccdc38<em1Cya>/Ccdc38<em1Cya> PMID:35587122
- Septin12 (septin 12): Septin12<tm1.1Plk>/Septin12<+> PMID:19359518
- Ccdc157 (coiled-coil domain containing 157): Ccdc157<em1Ymxi>/Ccdc157<em1Ymxi> PMID:38509755
- Sec23ip (Sec23 interacting protein): Sec23ip<tm1.1Katn>/Sec23ip<tm1.1Katn> PMID:21640725
- Gmcl1 (germ cell-less, spermatogenesis associated 1): Gmcl1<tm1Nkn>/Gmcl1<tm1Nkn> PMID:12556490; Gmcl1<Gt(OST6847)Lex>/Gmcl1<Gt(OST6847)Lex> PMID:12556490
- Rimbp3 (RIMS binding protein 3): Rimbp3<tm1Gxu>/Rimbp3<tm1Gxu> PMID:19091768
- Hook1 (hook microtubule tethering protein 1): Hook1<azh>/Hook1<azh> PMID:2346121
- Pfn3 (profilin 3): Pfn3<em1Hsc>/Pfn3<em1Hsc> PMID:34869336; Pfn3<em1Hsc>/Pfn3<+> PMID:34869336; Pfn3<em2Hsc>/Pfn3<em2Hsc> PMID:34869336; 3 more
- Ica1l (islet cell autoantigen 1-like): Ica1l<em1Jxia>/Ica1l<em1Jxia> PMID:26306493
- Prm2 (protamine 2): Prm2<em1Hsc>/Prm2<em1Hsc> PMID:27833122; Prm2<em2Hsc>/Prm2<em2Hsc> PMID:27833122
- Galnt3 (polypeptide N-acetylgalactosaminyltransferase 3): Galnt3<tm1Tok>/Galnt3<tm1Tok> PMID:23052838
- Dlec1 (deleted in lung and esophageal cancer 1): Dlec1<em1Yogo>/Dlec1<em1Yogo> PMID:33144677
- Cep72 (centrosomal protein 72): Cep72<em1Lmgg>/Cep72<em1Lmgg> PMID:36277211
- Spag4 (sperm associated antigen 4): Spag4<tm1(KOMP)Mbp>/Spag4<tm1(KOMP)Mbp> PMID:26621829; Spag4<tm1(KOMP)Mbp>/Spag4<tm1(KOMP)Mbp> PMID:29663073
- Zpbp (zona pellucida binding protein): Zpbp<tm1Zuk>/Zpbp<tm1Zuk> PMID:17664285
- Ankrd31 (ankyrin repeat domain 31): Ankrd31<em1Flor>/Ankrd31<em1Flor> PMID:34820371; Ankrd31<em2Flor>/Ankrd31<em2Flor> PMID:34820371; Ankrd31<em3Flor>/Ankrd31<em3Flor> PMID:34820371
- Parp11 (poly (ADP-ribose) polymerase family, member 11): Parp11<tm1(KOMP)Vlcg>/Parp11<tm1(KOMP)Vlcg> PMID:25673562
- Gopc (golgi associated PDZ and coiled-coil motif containing): Gopc<tm1.1Tno>/Gopc<tm1.1Tno> PMID:12149515
- Fshr (follicle stimulating hormone receptor): Fshr<tm1Saco>/Fshr<tm1Saco> PMID:15973687
- Cep131 (centrosomal protein 131): Cep131<Gt(CC0635)Wtsi>/Cep131<Gt(CC0635)Wtsi> PMID:24415959
- Actl7b (actin-like 7b): Actl7b<tm1(KOMP)Vlcg>/Actl7b<tm1(KOMP)Vlcg> PMID:36617158
- swm2: swm2/swm2 PMID:16920728
- Agfg1 (ArfGAP with FG repeats 1): Agfg1<tm1Jvd>/Agfg1<tm1Jvd> PMID:11711676
- Spast (spastin): Spast<tm1a(KOMP)Wtsi>/Spast<tm1a(KOMP)Wtsi> PMID:36971361
- Gpx5 (glutathione peroxidase 5): Gpx5<tm1115.2Arte>/Gpx5<tm1115.2Arte> PMID:19546506
- Acrbp (proacrosin binding protein): Acrbp<tm1Tba>/Acrbp<tm1Tba> PMID:27303034
- Spata46 (spermatogenesis associated 46): Spata46<tm1Itl>/Spata46<tm1Itl> PMID:27488028
- AU040320 (expressed sequence AU040320): AU040320<tm1b(EUCOMM)Wtsi>/AU040320<tm1b(EUCOMM)Wtsi> PMID:29991750
- Nectin2 (nectin cell adhesion molecule 2): Nectin2<tm1Vrr>/Nectin2<tm1Vrr> PMID:10733589
- H1f7 (H1.7 linker histone): H1f7<tm1Idvd>/H1f7<tm1Idvd> PMID:15710904
- Dcaf17 (DDB1 and CUL4 associated factor 17): Dcaf17<tm1.1Assi>/Dcaf17<tm1.1Assi> PMID:29907856
- t (t-complex): t<w8>/t<w8> PMID:9674995
